microtubule (GO:0005874)
Caenorhabditis elegans, WormEnrichr library Coexpression Predicted GO Cellular Component 2018

Set type: genes predicted for the term from their co-expression with genes already linked to it

Genes (103):
- acr-14 (AcetylCholine Receptor)
- lin-5 (Spindle apparatus protein lin-5)
- egl-2 (Potassium voltage-gated channel protein eag)
- prp-8 (Pre-mRNA-splicing factor 8 homolog)
- vab-1 (Ephrin receptor 1)
- lgc-56 (Ligand-Gated ion Channel;Ligand-gated ion channel 50)
- trpp-9 (Trafficking protein particle complex subunit 9)
- jnk-1 (Stress-activated protein kinase jnk-1)
- top-2 (DNA topoisomerase 2 top-2)
- pag-3 (Zinc finger protein GFI1 homolog pag-3)
- acr-2 (Acetylcholine receptor subunit beta-type acr-2)
- jac-1 (Fibronectin type-III domain-containing protein;Juxtamembrane domain-associated catenin)
- gcy-8 (Receptor-type guanylate cyclase gcy-8)
- unc-80 (Protein unc-80)
- syg-1 (Ig-like domain-containing protein;Synaptogenesis protein syg-1)
- unc-119 (Protein unc-119)
- magi-1 (Guanylate kinase;Membrane-associated guanylate kinase, WW and PDZ domain-containing protein 2;PDZ domain-containing protein)
- unc-104 (Kinesin-like protein unc-104)
- nsf-1 (Vesicle-fusing ATPase)
- trr-1 (Transcription-associated protein 1)
- atm-1 (Serine/threonine-protein kinase ATM)
- jmjd-2 (Lysine-specific demethylase 4)
- tbc-8 (Rab GTPase-activating protein tbc-8)
- lin-13 (Zinc finger protein lin-13)
- ida-1 (Receptor-type tyrosine-protein phosphatase-like ida-1)
- npr-18 (Neuropeptide receptor 18)
- cha-1 (Choline O-acetyltransferase)
- nmr-1 (LITAF domain-containing protein)
- ten-1 (EGF-like domain-containing protein;Teneurin-1;Tox-GHH domain-containing protein)
- K11H12.9 (Protein kinase domain-containing protein)
- cmk-1 (Calcium/calmodulin-dependent protein kinase type 1)
- tsp-7 (Tetraspanin)
- pqe-1 (Putative RNA exonuclease pqe-1)
- daf-19 (RFX-like transcription factor daf-19)
- zyg-9 (Zygote defective protein 9)
- unc-40 (Netrin receptor unc-40)
- lgc-36 (Ligand-Gated ion Channel)
- sol-1 (Suppressor of lurcher protein 1)
- icp-1 (Inner centromere protein ARK-binding domain-containing protein)
- tyra-3 (G-protein coupled receptors family 1 profile domain-containing protein)
- unc-25 (Glutamate decarboxylase;Glutamate decarboxylase 1)
- clh-2 (Chloride channel protein)
- qui-1 (Protein qui-1)
- scd-2 (ALK tyrosine kinase receptor homolog scd-2)
- mapk-15 (Mitogen-activated protein kinase 15)
- set-16 (PHD-type domain-containing protein)
- mep-1 (MOG interacting and ectopic P-granules protein 1)
- pole-1 (DNA polymerase epsilon catalytic subunit)
- che-2 (WD_REPEATS_REGION domain-containing protein)
- dop-5 (G-protein coupled receptors family 1 profile domain-containing protein)
- mgl-3 (G-protein coupled receptors family 3 profile domain-containing protein)
- ceh-24 (Homeobox protein ceh-24)
- unc-73 (CRAL-TRIO domain-containing protein;DH domain-containing protein;Rho guanine nucleotide exchange factor 26;Triple functional domain protein)
- tbc-16 (Rab-GAP TBC domain-containing protein)
- glr-1 (Glutamate receptor 1)
- lgc-38 (Gamma-aminobutyric acid receptor subunit beta)
- acr-12 (AcetylCholine Receptor)
- unc-16 (JNK-interacting protein)
- lim-4 (LIM/homeobox protein lim-4)
- lgc-4 (Ligand-gated ion channel 4)
- ama-1 (DNA-directed RNA polymerase II subunit RPB1)
- dgk-1 (Diacylglycerol kinase)
- ser-2 (G-protein coupled receptors family 1 profile domain-containing protein;Tyramine receptor Ser-2)
- gcy-18 (Receptor-type guanylate cyclase gcy-18)
- unc-79 (Uncoordinated protein 79)
- che-3 (Cytoplasmic dynein 2 heavy chain 1)
- lgc-57 (Glycine receptor subunit beta-type 4)
- osm-5 (Intraflagellar transport protein 88 homolog)
- snrp-200 (U5 small nuclear ribonucleoprotein 200 kDa helicase)
- cam-1 (Tyrosine-protein kinase receptor cam-1)
- unc-10 (Rab-3-interacting molecule unc-10)
- lgc-58 (Ligand-Gated ion Channel)
- osm-3 (Osmotic avoidance abnormal protein 3)
- gar-2 (G-protein coupled receptors family 1 profile domain-containing protein;Muscarinic acetylcholine receptor gar-2)
- tra-2 (Sex-determining transformer protein 2)
- unc-77 (Sodium leak channel NALCN)
- mec-4 (Degenerin mec-4)
- glc-3 (Ig-like domain-containing protein)
- emb-5 (Suppressor of Ty 6 homolog)
- unc-30 (Homeobox domain-containing protein;Homeobox protein unc-30)
- ceh-44 (Homeobox protein cut-like ceh-44)
- ssl-1 (Helicase ssl-1)
- npr-16 (G-protein coupled receptors family 1 profile domain-containing protein)
- trk-1 (Protein kinase domain-containing protein)
- ubr-5 (E3 ubiquitin-protein ligase UBR5)
- ubc-17 (putative ubiquitin-conjugating enzyme protein 17)
- lad-2 (Ig-like domain-containing protein;Neuroglian)
- sad-1 (Serine/threonine kinase SAD-1)
- apc-17 (Anaphase-promoting complex subunit 1)
- cwp-5 (Coexpressed With Polycystins)
- hmp-2 (Armadillo/beta-catenin-like repeat protein;Beta-catenin-like protein hmp-2)
- sax-7 (Fibronectin type-III domain-containing protein;Neuroglian)
- plx-2 (Plexin-2)
- amt-3 (Putative ammonium transporter 3)
- mec-7 (Tubulin beta-1 chain)
- soap-1 (HEAT repeat-containing protein 5B)
- unc-26 (Synaptojanin)
- che-12 (Crescerin-like protein che-12)
- mec-3 (Mechanosensory protein 3)
- unc-86 (Transcription factor unc-86)
- unc-18 (Acetylcholine regulator unc-18)
- fmi-1 (Cadherin EGF LAG seven-pass G-type receptor fmi-1)
- npp-10 (Nuclear pore complex protein Nup98)
